# negative regulation of catecholamine metabolic process (GO:0045914)

Organism: Mus musculus
Source: miEAA, GO Annotations indirect mature

microRNAs (9):
- mmu-miR-124-3p
- mmu-miR-15a-5p
- mmu-miR-1b-5p
- mmu-miR-466b-3p
- mmu-miR-466c-3p
- mmu-miR-466f-3p
- mmu-miR-466m-3p
- mmu-miR-466o-3p
- mmu-miR-466p-3p
